Organism: Homo sapiens
Source: Human Phenotype Ontology gene annotations

Genes with this phenotype in their diseases (1):
- ACOX1: peroxisomal acyl-CoA oxidase deficiency (OMIM:264470, 3/3)

Phenotype: Reduced circulating acyl-CoA oxidase activity
The activity of acyl-CoA oxidase activity in the blood circulation is below the lower limit of normal.
Identifier: HP:6000217
Parent terms: is a Abnormal circulating enzyme concentration or activity
